# A1 astrocyte, Spinal cord

Organism: Mus musculus
Source: CellMarker 2.0
Tissue: Spinal cord
Condition: normal

Marker genes (1):
- C3 (complement component 3): experiment (PMID 32665021)

Papers: Microglia induce the transformation of A1/A2 reactive astrocytes via the CXCR7/PI3K/Akt pathway in chronic post-surgical pain. Journal of neuroinflammation 2020 (PMID 32665021)
